Organism: Rattus norvegicus
Source: Rat Genome Database disease ontology annotations
Evidence codes: ISO sequence orthology

Genes annotated directly (1):
- Myh3 (myosin heavy chain 3): ISO from OMIM; ISO from ClinVar PMID:16642020

Disease: distal arthrogryposis type 2A
A Freeman-Sheldon syndrome that has material basis in heterozygous mutation in the MYH3 gene on chromosome 17p13.1.
Identifier: DOID:0111605
Synonyms: DA2A; distal arthrogryposis type 2A (Freeman-Sheldon)
Parent terms: is a autosomal dominant disease; is a Freeman-Sheldon syndrome
